# 12086872-Table11c

Organism: Homo sapiens
Source: Enrichr library GeneSigDB
Set type: gene signatures transcribed from tables of published papers
Resource: https://pubmed.ncbi.nlm.nih.gov/22110038/

Genes (33):
AKR1C3 BLNK CD19 CD24P4 CD3D CD3E CD74 CD79A CD79B CSF2RB FOXO1 HLA-DMA HLA-DPA1 HLA-DPB1 HLA-DRA HLA-DRB1 HLA-F IGHM IL23A ITM2A LCK MAL NUCB2 PLCG2 PRKCQ
PTP4A2 SELENOW SH2D1A TCF7 TCL1A TERF2 TOP2B USP20

Study: PMID:12086872
